GO term: protein folding
Species: Caenorhabditis elegans
Database: Gene Ontology annotations
Description: The process of assisting in the covalent and noncovalent assembly of single chain polypeptides or multisubunit complexes into the correct tertiary structure.
Identifier: GO:0006457
Parent terms: is a cellular process; part of protein maturation
Child terms with annotated genes: 'de novo' protein folding (3); protein folding in endoplasmic reticulum (4); protein refolding (29)
Aspect: biological process
Evidence codes: IBA biological aspect of ancestor; IDA direct assay; IEA electronic annotation; IGI genetic interaction; IMP mutant phenotype; ISS sequence or structural similarity; NAS non-traceable author statement; TAS traceable author statement

Genes annotated directly (19):
- W03F9.1 (ZPR1 jelly-roll domain-containing protein;Zinc finger protein ZPR1 homolog): involved in, ISS; IBA
- cct-4 (T-complex protein 1 subunit delta): involved in, IEA; IBA; ISS PMID:7576182
- dpy-11 (Thioredoxin-related transmembrane protein 1): involved in, IDA PMID:11874914
- hsp-110 (Heat shock protein 110): involved in, IMP PMID:22242008; IBA
- cyn-9 (Peptidyl-prolyl cis-trans isomerase 9): involved in, NAS PMID:9407005; TAS PMID:9407005; IEA; IBA
- dnj-10 (DnaJ homolog dnj-10): involved in, IEA; ISS PMID:9851916
- ucr-2.3 (Peptidase M16 N-terminal domain-containing protein): involved in, IMP PMID:22242008
- ogdh-1 (2-oxoglutarate dehydrogenase, mitochondrial;oxoglutarate dehydrogenase (succinyl-transferring)): involved in, IMP PMID:22242008
- unc-45 (UNC-45/Cro1/She4 central domain-containing protein): involved in, IDA PMID:34515376; IBA
- idha-1 (putative isocitrate dehydrogenase): involved in, IMP PMID:22242008
- cct-5 (T-complex protein 1 subunit epsilon): involved in, IEA; IBA; ISS PMID:7576182
- cyn-8 (Peptidyl-prolyl cis-trans isomerase 8): involved in, IEA; IBA; ISS PMID:8694762
- B0281.5 (BTB domain-containing protein): involved in, IMP PMID:22242008
- snpc-4 (snRNA-activating protein complex subunit 4 homolog): involved in, IMP PMID:22242008
- cyn-3 (Peptidyl-prolyl cis-trans isomerase 3): involved in, IEA; IBA; ISS PMID:10574961
- hsp-90 (Heat shock protein 90): involved in, IDA PMID:21980476; IEA; IBA
- let-607 (CREB-H transcription factor homolog let-607): involved in, IMP PMID:22242008
- catp-6 (Cation-transporting ATPase 13A3;Cation-transporting P-type ATPase N-terminal domain-containing protein;putative cation-transporting ATPase catp-6): involved in, IGI with UniProtKB:P37840 PMID:19182805
- bag-1 (BAG family molecular chaperone regulator 1): involved in, ISS PMID:9873016

Genes annotated directly: involved in, IEA; IBA (27):
C47A4.1, cct-1, cct-2, cct-3, cct-6, cct-7, cct-8, cnx-1, crt-1, cyn-1, cyn-11, cyn-13, cyn-2, cyn-5, cyn-6, cyn-7, dnj-13, dnj-2, enpl-1, hsp-60, hsp-75, pfd-1, pfd-2, pfd-3, pfd-4,
pfd-6, Y22D7AL.10

Genes annotated directly: involved in, IEA (22):
- psmd-9 (putative 26S proteasome non-ATPase regulatory subunit 9)
- K10B2.4 (Protein Asterix)
- F35H10.6 (Spindle and kinetochore-associated protein 2)
- cyn-15 (peptidylprolyl isomerase)
- cyn-10 (Peptidyl-prolyl cis-trans isomerase 10)
- ric-8 (Chaperone ric-8;Synembryn;Synembryn-A)
- clec-67 (C-type lectin domain-containing protein)
- cyn-4 (Peptidyl-prolyl cis-trans isomerase 4)
- C34C12.8 (GrpE protein homolog, mitochondrial)
- dnj-19 (DNaJ domain (prokaryotic heat shock protein))
- cox-19 (CHCH domain-containing protein)
- dnj-20 (DnaJ homolog dnj-20)
- cyn-12 (Peptidyl-prolyl cis-trans isomerase)
- dnj-12 (DNaJ domain (prokaryotic heat shock protein))
- cyn-16 (Spliceosome-associated protein CWC27 homolog)
- ric-3 (Resistance to inhibitors of cholinesterase protein 3)
- bmy-1 (Boca/MESD chaperone for YWTD beta-propeller-EGF)
- hsp-6 (Heat shock protein hsp-6)
- Y53F4B.14 (Protein PET100 homolog, mitochondrial;TPX2 domain-containing protein)
- poml-1 (PON (paraoxonase) and MEC-6 Like)
- ccdc-47 (PAT complex subunit CCDC47)
- pfd-5 (putative prefoldin subunit 5)

Genes annotated directly: involved in, IBA (33):
- erp-44.1 (Thioredoxin domain-containing protein)
- pdi-2 (Protein disulfide-isomerase 2)
- F53A3.7 (DNL-type domain-containing protein)
- F47B7.2 (Sulfhydryl oxidase)
- ttc-4 (Cns1/TTC4 wheel domain-containing protein)
- dnj-26 (J domain-containing protein)
- erp-44.3 (Thioredoxin domain-containing protein)
- ZC250.5 (PPIase cyclophilin-type domain-containing protein)
- M04D5.1 (Thioredoxin domain-containing protein)
- dnj-1 (DnaJ homolog subfamily B member 1)
- K07E8.6 (Cdc37 Hsp90 binding domain-containing protein)
- hip-1 (STI1 domain-containing protein)
- fkb-1 (peptidylprolyl isomerase)
- daf-41 (Co-chaperone protein daf-41)
- T22F3.12 (Peptidyl-prolyl cis-trans isomerase)
- fkb-3 (peptidylprolyl isomerase)
- fkb-4 (peptidylprolyl isomerase)
- fkb-2 (peptidylprolyl isomerase)
- pdi-3 (Protein disulfide-isomerase)
- C14B9.2 (putative protein disulfide-isomerase A4)
- fkb-6 (peptidylprolyl isomerase)
- evl-20 (ADP-ribosylation factor-like protein 2)
- erp-44.2 (Endoplasmic reticulum resident protein 44.2)
- fkb-8 (peptidylprolyl isomerase)
- Y17G9B.4 (Peptidyl-prolyl cis-trans isomerase)
- T10H10.2 (Sulfhydryl oxidase)
- pdi-1 (Protein disulfide-isomerase 1)
- fkb-5 (peptidylprolyl isomerase)
- cdc-37 (Hsp90 chaperone protein kinase-targeting subunit;putative Hsp90 co-chaperone cdc37)
- dnj-24 (J domain-containing protein)
- ahsa-1 (Activator of Hsp90 ATPase AHSA1-like N-terminal domain-containing protein)
- F35G2.1 (Sulfhydryl oxidase)
- tbcd-1 (Tubulin-specific chaperone D)

Complexes and other annotated entities (4):
- Hsp90-sti-1 chaperone complex: involved in, IEA
- Hsp90-Cdc37 chaperone complex: involved in, IEA
- Hsp90-cdc-37-aha-1 complex: involved in, IEA
- Hsp90-daf-41 chaperone complex: involved in, IEA

Further genes annotated to more specific terms (32):
Y55F3BR.6, hsp-12.2, hsp-16.1, hsp-70, ZK1128.7, ero-1, hsp-12.3, dnj-27, hsp-25, F44E5.4, hsp-16.2, dnj-7, F44E5.5, hsp-16.48, hsp-43, hsp-16.21, hsp-16.11, hsp-16.20, hsp-12.6, hsp-17, Y54E5A.5, sip-1, F11F1.1, hsp-16.41, dnj-11,
hsp-16.49, hsp-4, clk-2, dnj-28, hsp-12.1, hsp-3, hsp-1
